Thymus Neoplasms
Homo sapiens, Harmonizome dataset HuGE Navigator Gene-Phenotype Associations

Set type: phenotype
Association: gene-phenotype associations by automated GWAS curation
Measurement: genetic association by text-mining

Genes (21):
BAP1, CDKN2A, CHRND, CTLA4, CYLD, DNMT3B, EGFR, FCGR2A, GTF2I, HLA-A, HLA-B, HLA-DQA1, HLA-DQB1, HLA-DRB1, IL10, KRAS, LTA, PBRM1, PTPN22, TNF, TP53
